Organism: Candida albicans SC5314
Source: Gene Ontology annotations
Aspect: molecular function
Evidence codes: IBA biological aspect of ancestor; IGI genetic interaction; ISA sequence alignment

Genes annotated directly (1):
- ACH1: enables, IGI with SGD:S000000111 PMID:18689527; ISA PMID:18689527; IBA

GO term: acetyl-CoA hydrolase activity
Catalysis of the reaction: acetyl-CoA + H2O = acetate + CoA + H+.
Identifier: GO:0003986
Parent terms: is a acyl-CoA hydrolase activity
